Disease: Scott syndrome
Species: Homo sapiens
Database: Rat Genome Database disease ontology annotations
Description: A blood coagulation disease characterized by autosomal recessive inheritance of hemorrhagic episodes due to impaired platelet coagulant activity that has material basis in homozygous mutation in the TMEM16F gene on chromosome 12q12.
Identifier: DOID:0111052
Synonyms: ANO6-RELATED CONDITION; BDPLT7; bleeding abnormality due to deficiency of platelet biding of factor X; familial prothrombin consumption inhibitor; familial prothrombin conversion defect; platelet-type bleeding disorder 7
Parent terms: is a syndrome; is a Inherited Blood Coagulation Disease
Evidence codes: EXP inferred from experiment; IAGP association of genotype and phenotype

Genes annotated directly (1):
- ANO6 (anoctamin 6): EXP from CTD; IAGP from ClinVar; IAGP from OMIM; 4 more
